Organism: Sus scrofa
Source: Gene Ontology annotations
Aspect: cellular component
Evidence codes: IBA biological aspect of ancestor; IEA electronic annotation

Genes annotated directly (1):
- GABRG2: part of, IEA

Genes annotated directly: part of, IBA (8):
GABRA6, GABRG1, GABRG3, GABRP, GABRQ, GABRR1, GABRR2, GABRR3

Genes annotated directly: part of, IBA; IEA (7):
GABRE, GABRB3, GABRA1, GABRA4, GABRA3, GABRB1, GABRA5

GO term: GABA-A receptor complex
A protein complex which is capable of GABA-A receptor activity. In human, it is usually composed of either two alpha, two beta and one gamma chain of the GABA-A receptor subunits or 5 chains of the GABA-A receptor subunits rho1-3 (formally known as GABA-C receptor).
Identifier: GO:1902711
Parent terms: is a GABA receptor complex
